GO term: ryanodine-sensitive calcium-release channel activity
Species: Rattus norvegicus
Database: Gene Ontology annotations
Description: Enables transmembrane transfer of calcium ions from an intracellular store to the cytosol on induction by increased calcium concentration and is sensitive to the plant alkaloid ryanodine.
Identifier: GO:0005219
Parent terms: is a calcium-induced calcium release activity
Aspect: molecular function
Evidence codes: IBA biological aspect of ancestor; IDA direct assay; IEA electronic annotation; IMP mutant phenotype; ISO sequence orthology; ISS sequence or structural similarity

Genes annotated directly (3):
- Ryr3 (ryanodine receptor 3): enables, IDA PMID:18799678; IEA; ISO
- Ryr1 (ryanodine receptor 1): enables, IDA PMID:11316255; IDA PMID:19116207; IDA PMID:19230144; IEA; 3 more
- Ryr2 (ryanodine receptor 2): enables, IDA PMID:18799678; IMP PMID:21807619; IEA; IBA; 1 more
